Organism: Homo sapiens
Source: ChEA3 tissue library, pancreas
Content: genes co-expressed with the factor in samples of this tissue

Co-expressed genes (300):
LYRM4, SWSAP1, MPLKIP, CRYZL1, SIRT5, ZNHIT3, C17orf75, GEMIN6, HSCB, IFT22, NME6, CEACAM22P, NKAP, COA1, ZSWIM7, VCF2, IAH1, LIPT1, ZC3H8, ETFB, MRPL48, MTFMT, FBXO22, BPHL, PIGP,
ARMCX7P, ACYP2, IFT38, SPACA9, CATIP, PAAF1, SERF1A, AAMDC, MED28, EFCAB11, CMC2, ZNF250, NUDCD2, MRPS25, HIBCH, AC027612.6, PTCD1, ZNF556, USE1, GTPBP8, BCAS4, PSMG4, PTGR2, EXOG, IFT20,
ZNF273, A1BG, CYP20A1, TCF23, TRMT10B, RP11-452N17.1, GUSBP3, LRTOMT, C8orf44, ACOT13, FAM161A, ERVK3-1, ATG10, FMC1, TUBD1, AC110926.4, WDR83, IDNK, CYB5A, NBDY, FSAF1, ZNG1B, C12orf43, PCDH11Y, HYPK,
RP11-566K19.12, SPRYD4, LRRC28, ZNF90, TMEM191C, ANKRD39, PIN4, POU5F2, COA8, RP11-722G7.1, TAS2R4, TSPAN10, COA5, RP11-346C16.1, LSM8, HMGN3, MRPS17P1, TVP23C, MGC2752, C2orf92, ZNF16, PHKG1, PSMD9, SPATA33, NKAPP1,
CMC1, ENY2, P2RX5-TAX1BP3, TYW5, OPHN1, DOCK8-AS1, NIT2, CFHR1, DAND5, UQCC2, DMAC1, FAM133DP, ZNF713, ZBTB8A, LSM7, MTRES1, SEPTIN7P2, LRRC57, HERC2P5, DECR1, RPAIN, ZNG1E, CNBD2, DUSP28, CHCHD5,
COMMD1, ZNHIT1, AC073065.3, DYNLT2B, MAP1LC3C, TMEM266, SNRNP35, SPAG16, ZNF891, DDTL, ODAPH, RP11-32P22.1, MED15P9, IHO1, CNTD1, LRRD1, NPAP1, LLPH, MRPS33, MRPS18C, MORN3, SUGT1, TMEM116, DEMA1, CTC-260F20.3,
IGHVII-30-43, NANOG, TRAPPC2, CTD-2550O8.5, ZBED11, NDUFB5, CFAP97D1, AF111168.1, ATPAF2, METTL5, CRX, RP11-208P4.1, FAM227A, LRRC74BNL, NEK5, CTD-2521M24.4, RP11-864N7.2, DRC8, ARSG, RBM34, ATAD3C, TSLIG1, MRPL22, HERC2P8, ISCA2,
FKBP7, MAGIX, POLR2F, PPP5D1P, RP11-193E15.4, ZNF527, NPFFR1, ATP5F1AP2, CIMIP2A, RP11-270M14.1, KIF9, ZNF576, ANAPC11, RSPH9, NDUFB6, TRAPPC6A, BOLA3, RPL3P4, SEM1, SMIM11, TIMM13, RP11-19G24.2, POLR3K, GSTM3, RPL32P34,
CFAP68, SCAI, PTRHD1, TEFM, ZNF830, CINP, WNT9B, FDX2, RP11-558O12.1, RP1-37E16.12, GUSBP2, ZNF383, TAMM41, NDUFA2, AC073551.1, GTF2H2, ZNF716, MRPS11, ZNF599, C2orf68, YAF2, SPDYA, ZNF490, GTF2H5, ABHD1,
MCEE, SRP19, TMEM220, ZNF283, ZNF7, C9orf85, TM2D1, IFT43, UBE3D, SNRPD1, PCBD2, ZFP14, MTIF3, ZNF793, FCAR, NDUFAF5, RP11-10D7.5, FAM153CP, NME7, NDUFAF6, RMND5B, ZNF665, DNAJC17, BET1, XPNPEP3,
SMIM11B, DGUOK, POLR2J, XKR9, ZNF70, APOO, ZNF563, HIGD2A, RP11-33B1.1, RBX1, MTHFD2L, SMDT1, ATOX1, LENG1, SCNM1, RPLP0P2, SS18L2, DFFB, ARL16, NUP42, MRPL57, TFB1M, TCEAL9, CEP76, AC018892.9,
HDDC2, PKNOX1, CCDC152, NFU1, ZNF567, RP11-791G16.2, FHIT, UPF3B, TRAPPC2B, ANAPC15, MRPL34, DLEU1, ETFBKMT, RNF7, PIGBOS1, RP11-229P13.2, RP11-331G2.6, TSEN2, RPL31P59, RWDD1, ATP6V1C2, NDUFS6, MITD1, UQCR10, MYCBPAP

Transcription factor: TERF1 (telomeric repeat binding factor 1)
